Pathway: Positive regulators of tnfalpha-eiger signaling pathway (TNF-P)
Species: Drosophila melanogaster
Database: FlyBase signaling pathways
Identifier: FBgg0001563
Parent terms: subgroup of Tnfalpha-eiger signaling pathway (TNF)

Members (7):
ben, CYLD, nopo, POSH, spoon, Traf6, Uev1A
